Organism: Danio rerio
Source: Gene Ontology annotations
Aspect: biological process
Evidence codes: IDA direct assay

Genes annotated directly (2):
- mboat4 (membrane bound O-acyltransferase domain containing 4): acts upstream of or within, IDA PMID:26226634
- nucb2a (nucleobindin 2a): acts upstream of or within, IDA PMID:26892993

GO term: response to food
Any process that results in a change in state or activity of a cell or an organism (in terms of movement, secretion, enzyme production, gene expression, etc.) as a result of a food stimulus; food is anything which, when taken into the body, serves to nourish or build up the tissues or to supply body heat.
Identifier: GO:0032094
Parent terms: is a response to nutrient levels; is a response to chemical
